GO term: tRNA (guanine(37)-N1)-methyltransferase activity
Species: Rattus norvegicus
Database: Gene Ontology annotations
Description: Catalysis of the reaction: S-adenosyl-L-methionine + guanine(37) in tRNA = N(1)-methylguanine(37) in tRNA + S-adenosyl-L-homocysteine.
Identifier: GO:0052906
Synonyms: tRNA (guanine(37)-N(1))-methyltransferase activity; tRNA (guanosine(37)-N(1))-methyltransferase activity; tRNA (guanosine(37)-N1-)-methyltransferase activity
Parent terms: is a tRNA (guanine) methyltransferase activity
Aspect: molecular function
Evidence codes: IEA electronic annotation

Genes annotated directly (1):
- Trmt5 (tRNA methyltransferase 5): enables, IEA
